Organism: Canis lupus familiaris
Source: Gene Ontology annotations
Aspect: molecular function
Evidence codes: IEA electronic annotation

Genes annotated directly (2):
- OGFR: enables, IEA
- OGFRL1: enables, IEA

GO term: opioid growth factor receptor activity
Combining with the opioid growth factor (OGF, met-enkephalin) and transmitting the signal across the nuclear membrane. Met-enkephalin is an endogenous opioid peptide that binds to opioid and opioid growth factor receptors, regulating tissue growth in a variety of cellular processes.
Identifier: GO:0140625
Synonyms: methionine enkephalin receptor activity
Parent terms: is a peptide receptor activity
